Organism: Danio rerio
Source: ZFIN single-gene phenotypes, by affected structure or process
Aspect: zebrafish anatomy

Genes whose perturbation gives this phenotype (3):
- capn12 (calpain 12): (morphology) WT + MO1-capn12 ZDB-PUB-161025-17
- f2rl1.2 (F2R like trypsin receptor 1, tandem duplicate 2): (cell population proliferation increased occurrence) f2rl1.2<sfc18b/sfc18b>; cy34Tg ZDB-PUB-180106-2
- spint1a (serine peptidase inhibitor, Kunitz type 1 a): (cell population proliferation increased occurrence) cy34Tg + MO1-spint1a ZDB-PUB-180106-2

Phenotype: epidermal superficial stratum
The outer layer of the epidermis.  The living cells form single cell layer, the outer surface of which is ornamented with microridges. These outer epidermal cells are not renewed periodically, but are individually replaced when dead.
Identifier: ZFA:0001179
Parent terms: is a anatomical entity; is a portion of tissue; part of epidermis
